Leber congenital amaurosis 6
Homo sapiens, GenCC gene-disease validity submissions

Identifier: MONDO:0013446

Genes (1):
- RPGRIP1 (RPGR interacting protein 1): strong (autosomal recessive, Labcorp Genetics (formerly Invitae)) PMID:11528500 PMID:23105016; definitive (autosomal recessive, G2P) PMID:11283794 PMID:11528500
